Organism: Homo sapiens
Source: Enrichr library Rare Diseases GeneRIF Gene Lists
Set type: genes associated with a disease
Resource: https://www.ncbi.nlm.nih.gov/gene/about-generif

Genes (12):
CDKAL1, IGF2BP2, TCF7L2, EXTL2, SLC30A8, CDKN2B, HHEX, PTPN11, EXT2, PTH1R, EXT1, FTO

Gene list: Exostoses multiple type 1
